Gene set: Diffuse Scleroderma
Species: Homo sapiens
Database: Enrichr library DisGeNET
Set type: genes associated with a disease
Resource: https://www.disgenet.org

Genes (41):
BANK1, CAT, CAV1, CCL18, CCL19, CCN2, CCR6, CD163, CNR2, COL1A1, CRLF2, CTSV, CXCL13, EGFR, FAS, FBN1, FN1, FOXP3, HLA-DQA1, HLA-DQB1, HLA-DRB1, ICOS, ICOSLG, IFI16, IL10,
IL13, IL13RA2, IL6, IRF5, LOC102723996, LOC105369230, MIF, MPO, PECAM1, PSS, PTEN, RBM45, STAT4, TIMP1, TOP1, TSLP
